Organism: Arabidopsis thaliana
Source: Gene Ontology annotations
Aspect: molecular function
Evidence codes: IBA biological aspect of ancestor; IEA electronic annotation; ISS sequence or structural similarity

Genes annotated directly (3):
- AT2G21550: enables, IEA; IBA
- THY-1: enables, IEA; IBA; ISS PMID:8374616
- THY-2: enables, IEA; IBA; ISS PMID:8374616

GO term: thymidylate synthase activity
Catalysis of the reaction: 5,10-methylenetetrahydrofolate + dUMP = 7,8-dihydrofolate + thymidylate.
Identifier: GO:0004799
Parent terms: is a 5,10-methylenetetrahydrofolate-dependent methyltransferase activity
